Transcription factor: ZNF492 (zinc finger protein 492)
Species: Homo sapiens
Database: ChEA3 tissue library, adipose
Content: genes co-expressed with the factor in samples of this tissue

Co-expressed genes (300):
RBFOX3, NR6A1, RBM22P2, RP1-296G17.3, TMEM239, CA14, CFAP107, MKRN9P, RP1-34L19.1, POU2F3, AC012454.4, BEND2, FAM74A4, RP11-15G8.1, PEAK3, AICDA, ZNF285, KB-1980E6.2, AKNAD1, LRRC19, XKR4, LCA5L, RP11-548H18.2, NIFKP4, MIP,
CTB-60B18.10, NOL4, MEIOSIN, CRB1, TNFSF15, CCNB3P1, ADD2, SERBP1P5, C10orf67, TAT, NEUROD1, MDGA2, SLC35G3, ABC7-42418200C9.1, TNIP3, WBP2NL, OR7E55P, AC083899.1, RPL6P2, OR7E21P, THRAP3P1, RP3-347M6.2, BRD7P1, AP000357.4, RPL7P10,
RP11-525E9.1, PSMC1P2, MKI67P1, TBC1D3JP, SLC18A1, NLGN3, RP11-109N23.5, LPAR3, RP3-455H14.1, TUBBP2, RP5-928E24.4, STK33P1, KRTAP5-4, RP4-673D20.6, PHF5AP1, MTRF1LP2, CCNL2P1, RP11-375N9.2, HTATSF1P1, DNAJC19P1, YBX2P1, RP11-349G13.3, PRAMEF17, PTGES3P3, CBX1P2,
OR4F6, CH507-42P11.1, OR7E148P, HMGN1P30, RP11-179A10.2, WI2-89927D4.1, SEC63P2, EEF1A1P33, UBE2V1P9, RP11-159K7.1, Z69890.1, RP11-603J24.7, AC008686.1, AC140076.1, SLC13A1, RP11-451G4.2, OTUD4P1, AOC1, SMIM18, EEF1A1P31, RP11-356C4.6, RP11-567O18.1, IL1RAPL1, TAGLN2P1, TNRC18P3,
RPS4XP13, RPS13P2, ABC13-47656900H15.1, RP11-694O4.1, AC009948.7, RP11-423E7.1, RP11-571F15.3, EPHX4, CTD-2017C7.3, AGBL2, NRBF2P5, STPG2, RP11-820K3.2, AANAT, RP11-680E19.1, CENPUP2, UBTFL11, GCNT3, CYP51A1P2, RP11-484L7.1, UNC93B3, RPS7P1, NUCLEOLINP1, TAS2R3, SLC52A1,
TPH1, GJA1P1, TPI1P1, HDAC1P2, AC005752.10, AC138517.6, LIN52, DAW1, RP1-179N16.3, KCTD9P1, FTOP1, GBA3, RP11-47F1.1, RP11-72K17.1, RP11-101E3.5, RP11-44F14.1, AP004289.2, HNF4A, SUCLG2P4, RP11-234A1.1, DLGAP1, TUBBP1, RBMXP4, AC074141.3, NKX3-1,
TMEM121B, FTH1P11, USP27X, COL19A1, TATDN2P3, TMEM105, MIR9-1HG, OPRK1, KRT18P5, ALG1L1P, MYH7B, CTD-2370N5.3, EEF1A1P25, AC004076.9, RPL7P21, CTD-2521M24.13, MARVELD2, MTCO3P11, B3GALT1, NFE2L3P1, TPT1P4, PLD5, TTC39C, SYCP3, ATP8A2,
DDX11L9, GP1BA, WIPF3, ZNF483, PPIAL4G, BCORP1, BIRC7, CACNA1E, ATP2C2, PABPC1L2A, AUNIP, CCR4, MSX1, KCNJ15, ZNF786, ARHGAP44, PRKCZ, DPP6, MYO15A, GDAP1L1, SERAC1, MMACHC, ZNF200, BTBD9, TMEM266,
MTRNR2L7, FBXO36, ZSWIM1, CACNA1A, PPIL6, CD3G, ARGFXP1, RP11-542C16.2, BTNL8, FANCD2, KCNMB1, FAM186B, STK31, CDKL4, SFI1, CDKL1, TRMT9B, SLC36A2, MIA2, EFR3B, RP11-38O23.4, VRK3, SULT1A1, STXBP4, FTH1P7,
SERPIND1, GPR83, RSKR, SLC26A4, RP11-270M14.1, RNASEH2B, MIX23, GPATCH2, TIMM50, PGBD4, SLC25A48, SKA1, BPNT1, RPL7P9, MGA, RP11-44M6.3, STAG2, RAD54L2, ETFBKMT, TRIM72, FGF8, GPR157, LRRC37A, LANCL3, CNNM2,
ZNF546, FBXO24, MS4A2, NDE1, SLC60A2P1, KCNJ3, LTB4R, HMGN2P3, EMC3-AS1, INTS6, RP11-147I3.1, PCSK2, EMX2, RP11-756P10.3, ZNF652, DSTNP1, PARD6B, ACVR2B, METTL2A, RPS6KA6, SLC30A7, CFAP157, ZNF625, SLX4IP, AGAP14P,
ZNF280B, ALG14, SRGAP2B, DCLRE1C, CYCSP35, ZNF333, CIMIP2A, SAMD12, SH3TC2, PPM1N, STRIP2, ELAVL3, LAMB4, DYNLT2, GBP1P1, ZBTB8B, EFNA5, PCDH15, TTC39B, CLC, TFAP2B, CELF5, ZC3H8, ZNF506, DR1
